# ZNF19 (zinc finger protein 19)

Organism: Homo sapiens
Source: ChEA3, GTEx co-expression library
Content: the 300 genes whose expression follows the factor's most closely across GTEx samples

Co-expressed genes (300):
WDR90, MDC1, IFT74, BRD8, IFT88, IQCH, EP400P1, TTC12, STK36, CLBA1, MDH1B, LEKR1, FAM53A, CEP162, DNALI1, DNAH14, CCDC74B, CFAP251, ZNF599, CEP43, WDR93, GLB1L, ALMS1, IFT122, FANK1,
DNAI4, TTC21A, CCDC180, PJVK, ZC3H14, SRRT, TSGA10, DNAI7, AGBL2, ATXN2L, CCDC191, CENPS, JHY, LRGUK, POLR1HASP, AK8, CATSPERE, ZNF546, SAMD15, CFAP99, EFCAB6, CFAP57, FBXO15, MALINC1, RAD17,
C19orf44, PWRN1, ZNF473, RIBC1, PMS1, GGA1, IQUB, SUPT5H, DNM1P46, DNHD1, TBL2, STK33, IFT140, DRC10, CFAP300, IQCC, PIH1D2, DPY19L2P2, DNAI1, ODAD2, TSNAXIP1, MOK, MFSD6L, TDRD10, PHF1,
SETX, BRD2, TDRD5, MBD1, OSCP1, KRABD1, SF3B2, SLC6A16, HSF2BP, CCDC158, SPAG6, IHO1, CFAP43, PRRC2A, MROH7, FBF1, GPR135, ODAD4, SNX14, CNTRL, SPATA20, IFT172, SYCE2, PACRGL, EID3,
CCDC157, RANBP17, KDM1A, CCDC74A, SCAND3, DHX30, FKBP6, POLI, TCAM1P, LRTOMT, SPA17, TPR, SPATA7, GOLGA2P5, LRRIQ3, IFT70A, PROSER3, SAYSD1, TEKT2, EXD1, SENP1, TTC23L, SYMPK, KIF9, SPATA33,
LCA5L, STPG3, DNAAF8, ZNF541, C20orf96, TEX14, MAJIN, FAR2P1, RNF17, GDF9, WDR35, C9orf43, LRRIQ1, RBMXL2, KIF24, ZNF433, ANKMY1, WDR87, LINC00661, IFT57, FAM227A, MOV10L1, HORMAD2, LINC01206, AKR1E2,
HHIPL2, IFT56, RIBC2, SLC25A3P1, SPATA6, FBRS, CCDC87, PLEKHG4, SLC9B1, NPAP1, CATSPERD, NUP210L, SYCP2, PCSK4, DMRTB1, PFN4, SYNGR4, SRRM2-AS1, TESMIN, SHCBP1L, RBM46, KCTD19, MARCHF10, LRRC46, RSPH6A,
TERB1, C1orf56, CAPN11, DDX4, ZPBP2, FER1L5, LZTFL1, ZMYND10, CCDC188, CEP164, STK31, LEF1-AS1, IQCN, LINC00930, FAM225B, DNAI2, TRIM66, YBX2, SPATA8, LRRC27, LINC00837, AGBL5, SPATA22, CETN3, DEUP1,
SPDYA, SUGP2, DUSP15, LINC01838, PSMA8, SWI5, CATSPERG, SPATA17, DDX43, LINC01606, MYADML, SLC25A31, KASH5, LINC01015, POM121L2, DMRTC2, ODF2, LINC02901, STKLD1, LINC01539, ZC2HC1C, HSF5, DYNLRB2, TMEM225B, C5orf47,
PPM1G, ADAM2, KDM4D, WBP2NL, ASZ1, SPINK2, RNF32, C1orf167, CCDC172, FAM186B, CFAP53, LRRC36, ZFAND4, CFAP206, PHF7, AP4M1, TUBA3C, TCP10L3, AXDND1, NAA11, USP29, PIWIL1, TERB2, RPL39L, KRT18P55,
FAM225A, SYCE3, COX6B2, LINC02076, DSCR8, TTLL6, TKTL2, PRPS1L1, PCM1, ADAD2, ACRBP, CCT6B, SELENOV, IFT81, TTLL10, COX8C, DRC7, SPMIP8, HDGFL1, INCA1, REXO5, ZPBP, CCDC89, MEIOB, PRR22,
DYDC1, SYCP3, TMPO-AS1, CCDC24, TMEM232, TEX30, NELFE, LINC02475, CCDC150, RGS22, LDHC, TPTE2, CCDC42, BTG4, VWA3B, DRC5, LINC00654, IZUMO4, SPACA9, STAG3, RPL10L, LINC00905, DNAH8, SMC1B, MARCHF11
